MAX (Homo sapiens): relations recorded in curated interaction databases (part 2 of 2)

MAX interacts with NAGA (BIND) [PMID 12808131]; NAGK (BIND) [PMID 12808131]; NAGPA (BIND) [PMID 12808131]; NAPA (BIND) [PMID 12808131]; NBR1 (BIND) [PMID 12808131]; NCAPG (BIND) [PMID 12808131]; NCBP1 (BIND) [PMID 12808131]; NCBP2 (BIND) [PMID 12808131]; NCKAP5L (IntAct/BioGRID) [PMID 27173435]; NCL (BIND) [PMID 12808131]; NCOR1 (DIP) [PMID 17468742]; NDUFA1 (BIND) [PMID 12808131]; NDUFA2 (BIND) [PMID 12808131]; NDUFA6 (BIND) [PMID 12808131]; NDUFB2 (BIND) [PMID 12808131]; NDUFB3 (BIND) [PMID 12808131]; NDUFB4 (BIND) [PMID 12808131]; NDUFB5 (BIND) [PMID 12808131]; NDUFB6 (BIND) [PMID 12808131]; NDUFB8 (BIND) [PMID 12808131]; NDUFC1 (BIND) [PMID 12808131]; NDUFS1 (BIND) [PMID 12808131]; NDUFS6 (BIND) [PMID 12808131]; NDUFV1 (BIND) [PMID 12808131]; NFAT5 (BIND) [PMID 12808131].
MAX interacts with NFKBIB (BIND) [PMID 12808131]; NFS1 (BIND) [PMID 12808131]; NGB (BIND) [PMID 12808131]; NID1 (BIND) [PMID 12808131]; NME1 (BIND) [PMID 12808131]; NME2 (BIND) [PMID 12808131]; NOL7 (BIND) [PMID 12808131]; NPM1 (BioGRID) [PMID 35831314]; NPRL2 (BIND) [PMID 12808131]; NPRL3 (BIND) [PMID 12808131]; NR1D1 (BIND) [PMID 12808131]; NR4A3 (BIND) [PMID 12808131]; NR6A1 (BIND) [PMID 12808131]; NUBP1 (BIND) [PMID 12808131]; NUBP2 (BIND) [PMID 12808131]; NUDT6 (BIND) [PMID 12808131]; NUF2 (IntAct/BioGRID) [PMID 27173435]; NUFIP1 (BIND) [PMID 12808131]; NUP153 (BIND) [PMID 12808131]; NUP54 (BIND) [PMID 12808131]; NUP62 (BIND) [PMID 12808131]; NUP88 (BIND) [PMID 12808131]; NXT1 (BIND) [PMID 12808131]; OAZ1 (BIND) [PMID 12808131]; OCIAD1 (BIND) [PMID 12808131].
MAX interacts with OGA (BIND) [PMID 12808131]; OIP5 (IntAct/BioGRID) [PMID 27173435]; ORMDL1 (BIND) [PMID 12808131]; OSGEP (BIND) [PMID 12808131]; P3H1 (BIND) [PMID 12808131]; PA2G4 (BIND) [PMID 12808131]; PALS2 (BIND) [PMID 12808131]; PARG (BIND) [PMID 12808131]; PARP1 (BioGRID) [PMID 35831314]; PARP2 (BIND) [PMID 12808131]; PARP3 (BIND) [PMID 12808131]; PCF11 (BIND) [PMID 12808131]; PCGF6 (IntAct/BioGRID) [PMID 20946988, 22325352, 24981860, 25609649, 27705803, 29028833 and 1 more]; PCM1 (BIND) [PMID 12808131]; PCMT1 (BIND) [PMID 12808131]; PCNA (BIND) [PMID 12808131]; PCNP (BIND) [PMID 12808131]; PCYT1A (BIND) [PMID 12808131]; PDCD10 (BIND) [PMID 12808131]; PDE4C (BIND) [PMID 12808131]; PDE6D (BIND) [PMID 12808131]; PDK1 (BIND) [PMID 12808131]; PDK2 (BIND) [PMID 12808131]; PDK3 (BIND) [PMID 12808131]; PDLIM7 (BIND) [PMID 12808131].
MAX interacts with PDSS1 (BIND) [PMID 12808131]; PELP1 (BioGRID) [PMID 35831314]; PER1 (BIND) [PMID 12808131]; PEX1 (BIND) [PMID 12808131]; PEX11B (BIND) [PMID 12808131]; PEX16 (BIND) [PMID 12808131]; PEX3 (BIND) [PMID 12808131]; PEX6 (BIND) [PMID 12808131]; PFDN6 (BIND) [PMID 12808131]; PFKFB3 (BIND) [PMID 12808131]; PFKFB4 (BIND) [PMID 12808131]; PFKP (IntAct) [PMID 20195357]; PFN1 (BIND) [PMID 12808131]; PHB2 (BIND) [PMID 12808131]; PHF21A (IntAct/BioGRID) [PMID 27173435]; PHLDB3 (IntAct/BioGRID) [PMID 27173435]; PIAS1 (BIND) [PMID 12808131]; PIGF (BIND) [PMID 12808131]; PIGP (BIND) [PMID 12808131]; PIM1 (BioGRID) [PMID 17643117]; PIP4K2A (BioGRID) [PMID 33961781]; PIP4K2B (BioGRID) [PMID 33961781]; PIP4K2C (BioGRID) [PMID 33961781]; PKIA (BIND) [PMID 12808131]; PKM (BIND) [PMID 12808131].
MAX interacts with PKN1 (BIND) [PMID 12808131]; PKN2 (BIND) [PMID 12808131]; PKN3 (IntAct/BioGRID) [PMID 27173435]; PLA2G15 (BIND) [PMID 12808131]; PLA2G4B (BIND) [PMID 12808131]; PLA2G6 (BIND) [PMID 12808131]; PLEKHA5 (IntAct/BioGRID) [PMID 20936779]; PLEKHF2 (IntAct/BioGRID/HPRD) [PMID 16189514, 32296183]; PLIN3 (IntAct/BioGRID) [PMID 21988832]; PLOD3 (BIND) [PMID 12808131]; PMM2 (BIND) [PMID 12808131]; PMPCB (BIND) [PMID 12808131]; PMVK (BIND) [PMID 12808131]; PNO1 (BIND) [PMID 12808131]; POLD4 (BIND) [PMID 12808131]; POLH (BIND) [PMID 12808131]; POLR1B (BIND) [PMID 12808131]; POLR1C (BIND) [PMID 12808131]; POLR1D (BIND) [PMID 12808131]; POLR1H (BIND) [PMID 12808131]; POLR2A (IntAct) [PMID 17314511]; POLR2H (BioGRID) [PMID 35831314]; POLR3A (BIND) [PMID 12808131]; POLR3G (BIND) [PMID 12808131]; POLR3K (BIND) [PMID 12808131].
MAX interacts with POMT2 (BIND) [PMID 12808131]; POU2F1 (BIND) [PMID 12808131]; POU5F1 (BioGRID) [PMID 26687479]; PPA1 (BIND) [PMID 12808131]; PPIA (BIND) [PMID 12808131]; PPIL2 (BIND) [PMID 12808131]; PPME1 (BIND) [PMID 12808131]; PPP1CA (IntAct/BioGRID) [PMID 17274640]; PPP1CB (BIND/IntAct/BioGRID) [PMID 12808131, 17274640]; PPP1CC (IntAct/BioGRID) [PMID 17274640]; PPP1R12A (BIND) [PMID 12808131]; PPP1R3D (BIND) [PMID 12808131]; PPP1R7 (BIND) [PMID 12808131]; PPP2CA (BIND/BioGRID) [PMID 12808131, 29028833]; PPP2CB (BioGRID) [PMID 29028833]; PPP2R1A (BIND/BioGRID) [PMID 12808131, 29028833]; PPP2R1B (BIND/BioGRID) [PMID 12808131, 29028833]; PPP3CA (BIND) [PMID 12808131]; PPP6C (BIND) [PMID 12808131]; PPT2 (BIND) [PMID 12808131]; PRDM14 (IntAct/DIP) [PMID 27281218]; PRDX5 (BIND) [PMID 12808131]; PREP (BIND) [PMID 12808131]; PRKAB1 (BIND) [PMID 12808131]; PRKAB2 (BIND) [PMID 12808131].
MAX interacts with PRKCSH (BIND) [PMID 12808131]; PRKDC (BIND/BioGRID) [PMID 12808131, 35831314]; PRKN (IntAct) [PMID 32814053]; PRKRA (BIND) [PMID 12808131]; PRMT5 (BIND) [PMID 12808131]; PRPF31 (BioGRID) [PMID 35831314]; PRPF4 (BIND) [PMID 12808131]; PRPS1 (IntAct) [PMID 32814053]; PRPS2 (BIND) [PMID 12808131]; PRPSAP1 (BIND) [PMID 12808131]; PRR3 (BIND) [PMID 12808131]; PSAT1 (BIND) [PMID 12808131]; PSD (BIND) [PMID 12808131]; PSMA1 (BIND) [PMID 12808131]; PSMA5 (BIND) [PMID 12808131]; PSMB1 (BIND) [PMID 12808131]; PSMB5 (BIND) [PMID 12808131]; PSMB7 (BIND) [PMID 12808131]; PSMC4 (BIND) [PMID 12808131]; PSMC5 (BIND) [PMID 12808131]; PSMD10 (BIND) [PMID 12808131]; PSMD14 (BIND) [PMID 12808131]; PSMD3 (BIND) [PMID 12808131]; PSMD4 (BIND) [PMID 12808131]; PSMD5 (BIND) [PMID 12808131].
MAX interacts with PSMD7 (BIND/IntAct) [PMID 12808131, 20195357]; PSMD8 (BIND) [PMID 12808131]; PSMD9 (IntAct/BioGRID) [PMID 27173435]; PSME3 (BIND) [PMID 12808131]; PSMG1 (BIND) [PMID 12808131]; PSMG2 (BIND) [PMID 12808131]; PTDSS1 (BIND) [PMID 12808131]; PTGES3 (BIND) [PMID 12808131]; PTOV1 (BIND) [PMID 12808131]; PTP4A1 (BIND) [PMID 12808131]; PTPA (BIND) [PMID 12808131]; PTPN1 (BIND) [PMID 12808131]; PTPN6 (BIND) [PMID 12808131]; PTPRCAP (BIND) [PMID 12808131]; PTPRF (BIND) [PMID 12808131]; PTS (BIND) [PMID 12808131]; PUDP (BIND) [PMID 12808131]; PWP1 (BIND) [PMID 12808131]; PYCARD (BIND) [PMID 12808131]; PYCR1 (BIND) [PMID 12808131]; PYCR2 (BIND) [PMID 12808131]; RAB11A (BIND) [PMID 12808131]; RAB1A (BIND) [PMID 12808131]; RAB3A (BIND) [PMID 12808131]; RAB3GAP2 (BIND) [PMID 12808131].
MAX interacts with RAB4B (BIND) [PMID 12808131]; RAB5IF (BIND) [PMID 12808131]; RAB8A (BIND) [PMID 12808131]; RABGAP1L (IntAct/BioGRID) [PMID 27173435]; RABGEF1 (BIND/IntAct/BioGRID) [PMID 12808131, 27173435]; RAC2 (BIND) [PMID 12808131]; RAD50 (BIND) [PMID 12808131]; RAD51AP1 (BIND) [PMID 12808131]; RAD54L (BIND) [PMID 12808131]; RAD9A (BIND) [PMID 12808131]; RANBP3 (BIND) [PMID 12808131]; RAP2B (BIND) [PMID 12808131]; RAPGEF6 (BIND) [PMID 12808131]; RARA (BioGRID) [PMID 35831314]; RASGRP2 (BIND) [PMID 12808131]; RBBP5 (BioGRID) [PMID 35831314]; RBBP8 (BIND) [PMID 12808131]; RBL1 (BIND) [PMID 12808131]; RBM15B (BIND) [PMID 12808131]; RBM39 (BIND) [PMID 12808131]; RBM4 (BIND) [PMID 12808131]; RCL1 (BIND) [PMID 12808131]; RCOR1 (IntAct/BioGRID) [PMID 27173435]; RECQL (BIND/IntAct/BioGRID) [PMID 12808131, 25609649]; RECQL5 (BIND) [PMID 12808131].
MAX interacts with REST (DIP) [PMID 17468742]; REXO5 (IntAct/BioGRID) [PMID 27705803, 33961781]; RFX5 (BIND) [PMID 12808131]; RGL2 (BIND) [PMID 12808131]; RGS16 (BIND) [PMID 12808131]; RHEB (BIND) [PMID 12808131]; RIDA (BIND) [PMID 12808131]; RIGI (BIND) [PMID 12808131]; RING1 (IntAct/DIP/BioGRID/HPRD) [PMID 12004135, 17468742, 24981860, 27705803, 29028833, 35831314]; RIPK2 (BIND) [PMID 12808131]; RIPPLY3 (BIND) [PMID 12808131]; RLN1 (BIND) [PMID 12808131]; RLN2 (BIND) [PMID 12808131]; RNASET2 (BIND) [PMID 12808131]; RNF11 (IntAct) [PMID 32814053]; RNF141 (BIND) [PMID 12808131]; RNF2 (IntAct/DIP/BioGRID) [PMID 17468742, 24981860, 25609649, 27281218, 27705803, 29028833 and 1 more]; RNF4 (BIND) [PMID 12808131]; RNF7 (BIND) [PMID 12808131]; RNFT1 (BIND) [PMID 12808131]; RNPS1 (BIND) [PMID 12808131]; RPA2 (IntAct/BioGRID) [PMID 25609649]; RPL13 (BIND) [PMID 12808131]; RPL15 (BIND) [PMID 12808131]; RPL18 (BIND) [PMID 12808131].
MAX interacts with RPL19 (BIND) [PMID 12808131]; RPL27 (BIND) [PMID 12808131]; RPL27A (BIND) [PMID 12808131]; RPL31 (BIND) [PMID 12808131]; RPL32 (BIND) [PMID 12808131]; RPL34 (IntAct/BioGRID) [PMID 20195357]; RPL35 (IntAct/BioGRID) [PMID 20195357]; RPL37 (BIND) [PMID 12808131]; RPL5 (BIND) [PMID 12808131]; RPL8 (BIND) [PMID 12808131]; RPL9 (BIND) [PMID 12808131]; RPL9P7 (BIND) [PMID 12808131]; RPL9P8 (BIND) [PMID 12808131]; RPLP1 (BIND) [PMID 12808131]; RPRD1A (IntAct/BioGRID) [PMID 27173435]; RPS13 (BIND) [PMID 12808131]; RPS17 (BIND) [PMID 12808131]; RPS19 (BIND) [PMID 12808131]; RPS20 (BIND) [PMID 12808131]; RPS21 (BIND) [PMID 12808131]; RPS25 (BIND) [PMID 12808131]; RPS26 (BIND) [PMID 12808131]; RPS27A (BIND) [PMID 12808131]; RPS27L (BIND) [PMID 12808131]; RPS29 (BIND) [PMID 12808131].
MAX interacts with RPS5 (BIND) [PMID 12808131]; RPS6 (BIND) [PMID 12808131]; RPS6KA2 (BIND) [PMID 12808131]; RPS6KA5 (BIND) [PMID 12808131]; RPS6KB1 (BIND) [PMID 12808131]; RRAGA (BIND) [PMID 12808131]; RRAS (BIND) [PMID 12808131]; RRP9 (BIND) [PMID 12808131]; RSL24D1 (BIND) [PMID 12808131]; RSU1 (BIND) [PMID 12808131]; RTN3 (BIND) [PMID 12808131]; RUVBL1 (BioGRID) [PMID 29028833, 35831314]; RUVBL2 (BioGRID) [PMID 29028833, 35271311, 35831314]; RXRB (BIND) [PMID 12808131]; RXYLT1 (BIND) [PMID 12808131]; RYBP (IntAct/BioGRID) [PMID 27705803, 29028833, 33961781]; SAE1 (BIND) [PMID 12808131]; SAP130 (IntAct/BioGRID) [PMID 25609649, 33961781]; SAP18 (BIND) [PMID 12808131]; SAP30 (BIND/BioGRID) [PMID 12808131, 33961781]; SARS1 (BIND) [PMID 12808131]; SART1 (IntAct) [PMID 20195357]; SAV1 (BIND) [PMID 12808131]; SCAMP3 (BIND) [PMID 12808131]; SCAND1 (BIND) [PMID 12808131].
MAX interacts with SCD (BIND) [PMID 12808131]; SCLY (BIND) [PMID 12808131]; SCML2 (BIND) [PMID 12808131]; SCO1 (BIND) [PMID 12808131]; SDF2 (BIND) [PMID 12808131]; SDF2L1 (BIND) [PMID 12808131]; SEC31A (BIND) [PMID 12808131]; SEC61B (BIND) [PMID 12808131]; SEC62 (BIND) [PMID 12808131]; SEPTIN5 (IntAct) [PMID 20195357]; SERP1 (BIND) [PMID 12808131]; SERPINI1 (BIND) [PMID 12808131]; SERTAD1 (BIND) [PMID 12808131]; SF3A1 (BIND) [PMID 12808131]; SGPL1 (BIND) [PMID 12808131]; SGTA (BIND) [PMID 12808131]; SH2D3C (BIND) [PMID 12808131]; SHANK1 (BIND) [PMID 12808131]; SHPK (BIND) [PMID 12808131]; SIGMAR1 (BIND) [PMID 12808131]; SIN3A (IntAct/BioGRID) [PMID 25609649, 29028833, 33961781]; SINHCAF (BIND) [PMID 12808131]; SKP1 (IntAct/BioGRID) [PMID 27705803]; SLC12A2 (BIND) [PMID 12808131]; SLC1A4 (BIND) [PMID 12808131].
MAX interacts with SLC22A3 (BIND) [PMID 12808131]; SLC22A4 (BIND) [PMID 12808131]; SLC25A11 (BIND) [PMID 12808131]; SLC25A40 (BIND) [PMID 12808131]; SLC25A6 (IntAct) [PMID 20195357]; SLC26A4 (BIND) [PMID 12808131]; SLC2A4 (BIND) [PMID 12808131]; SLC2A6 (BIND) [PMID 12808131]; SLC2A8 (BIND) [PMID 12808131]; SLC31A1 (BIND) [PMID 12808131]; SLC39A6 (BIND) [PMID 12808131]; SLC39A7 (BIND) [PMID 12808131]; SLC39A8 (BIND) [PMID 12808131]; SLC43A1 (BIND) [PMID 12808131]; SLC5A6 (BIND) [PMID 12808131]; SLC7A1 (BIND) [PMID 12808131]; SMAD3 (BIND/IntAct/BioGRID/HPRD) [PMID 12551947, 12808131, 25241761]; SMAD4 (BioGRID/HPRD) [PMID 12551947]; SMARCA1 (IntAct/BioGRID) [PMID 25609649]; SMARCA5 (IntAct/BioGRID) [PMID 25609649]; SMC1A (BIND) [PMID 12808131]; SNAPC1 (BIND) [PMID 12808131]; SNAPC3 (BIND) [PMID 12808131]; SND1 (IntAct/BioGRID) [PMID 24981860]; SNIP1 (IntAct/BioGRID/HPRD) [PMID 17157259].
MAX interacts with SNRNP40 (BIND) [PMID 12808131]; SNRPA (BIND) [PMID 12808131]; SNRPD3 (BIND) [PMID 12808131]; SNX3 (BIND) [PMID 12808131]; SNX5 (BIND) [PMID 12808131]; SOD1 (BIND) [PMID 12808131]; SOX12 (BIND) [PMID 12808131]; SP1 (DIP) [PMID 18003922]; SP4 (BIND) [PMID 12808131]; SP7 (IntAct/BioGRID) [PMID 35140242]; SPAG5 (BIND) [PMID 12808131]; SPAG6 (BIND) [PMID 12808131]; SPAG9 (BioGRID) [PMID 12391307]; SPDL1 (BioGRID) [PMID 30258100]; SPIB (BIND) [PMID 12808131]; SPRR1B (IntAct/BioGRID) [PMID 27705803]; SPTLC2 (BIND) [PMID 12808131]; SQLE (BIND) [PMID 12808131]; SQSTM1 (BIND) [PMID 12808131]; SRD5A1 (BIND) [PMID 12808131]; SREBF1 (BIND) [PMID 12808131]; SREBF2 (BIND) [PMID 12808131]; SRI (BIND) [PMID 12808131]; SRM (BIND) [PMID 12808131]; SRP54 (BIND) [PMID 12808131].
MAX interacts with SRP68 (BIND) [PMID 12808131]; SRPRA (BIND) [PMID 12808131]; SRRM2 (BIND) [PMID 12808131]; SRSF11 (BIND) [PMID 12808131]; SRSF2 (BIND) [PMID 12808131]; SRSF5 (BIND) [PMID 12808131]; SRSF7 (BIND) [PMID 12808131]; SSB (BIND) [PMID 12808131]; ST13 (BIND) [PMID 12808131]; ST6GALNAC4 (BIND) [PMID 12808131]; STAG3 (BIND) [PMID 12808131]; STAM (BIND) [PMID 12808131]; STK17B (BIND) [PMID 12808131]; STK26 (BIND) [PMID 12808131]; STOM (BIND) [PMID 12808131]; STOML2 (BIND) [PMID 12808131]; STRAP (BIND) [PMID 12808131]; STUB1 (BIND) [PMID 12808131]; STX10 (BIND) [PMID 12808131]; STX16 (BIND) [PMID 12808131]; STXBP2 (BIND) [PMID 12808131]; STYXL1 (BIND) [PMID 12808131]; SUCLG1 (BIND) [PMID 12808131]; SUDS3 (BioGRID) [PMID 33961781]; SUFU (BIND) [PMID 12808131].
MAX interacts with SUGT1 (BIND) [PMID 12808131]; SUPT16H (BIND) [PMID 12808131]; SUPT3H (BIND/DIP) [PMID 12660246, 12808131]; SUPT5H (BIND) [PMID 12808131]; SUV39H1 (BIND) [PMID 12808131]; SYK (BIND) [PMID 12808131]; SYMPK (BIND) [PMID 12808131]; SYPL1 (BIND) [PMID 12808131]; TAF1 (IntAct/BioGRID) [PMID 20936779]; TAF5L (DIP) [PMID 12660246]; TAF6 (BioGRID) [PMID 35831314]; TAF7 (BioGRID) [PMID 35831314]; TAF9 (DIP) [PMID 12660246]; TAGLN2 (BIND) [PMID 12808131]; TBC1D9B (IntAct) [PMID 20195357]; TBCE (BIND) [PMID 12808131]; TBP (IntAct/BioGRID) [PMID 25609649]; TCF12 (BIND) [PMID 12808131]; TCF19 (BIND) [PMID 12808131]; TCOF1 (BioGRID) [PMID 35831314]; TCP10L (IntAct/BioGRID) [PMID 28514442]; TEAD1 (BioGRID/HPRD) [PMID 9199327]; TECR (BIND) [PMID 12808131]; TEF (BIND) [PMID 12808131]; TESK2 (BIND) [PMID 12808131].
MAX interacts with TFAP2A (IntAct/BioGRID) [PMID 25609649]; TFDP1 (IntAct/DIP/BioGRID/HPRD) [PMID 12004135, 17468742, 24981860, 25609649, 27705803, 29028833 and 1 more]; TFDP2 (BioGRID) [PMID 24981860]; TFPT (IntAct/BioGRID) [PMID 27173435]; TGIF2 (BIND) [PMID 12808131]; THAP11 (IntAct/BioGRID) [PMID 27173435]; THAP12 (BIND) [PMID 12808131]; THOC1 (BIND) [PMID 12808131]; THRAP3 (BIND/BioGRID) [PMID 12808131, 35831314]; TIMM10 (BIND) [PMID 12808131]; TIMM17A (BIND) [PMID 12808131]; TIMM22 (BIND) [PMID 12808131]; TIMM44 (BIND) [PMID 12808131]; TIMM8A (BIND) [PMID 12808131]; TIMM8B (BIND) [PMID 12808131]; TIMM9 (BIND) [PMID 12808131]; TLE3 (BIND) [PMID 12808131]; TLL2 (BIND) [PMID 12808131]; TLR9 (BIND) [PMID 12808131]; TM6SF1 (BIND) [PMID 12808131]; TM7SF2 (BIND) [PMID 12808131]; TM7SF3 (BIND) [PMID 12808131]; TMED10 (BIND) [PMID 12808131]; TMEM187 (BIND) [PMID 12808131]; TMF1 (BIND) [PMID 12808131].
MAX interacts with TMOD2 (BIND) [PMID 12808131]; TMPO (BIND) [PMID 12808131]; TMSB4X (BIND) [PMID 12808131]; TNFAIP1 (BIND) [PMID 12808131]; TNFRSF21 (BIND) [PMID 12808131]; TNPO1 (BIND) [PMID 12808131]; TOP1 (BioGRID) [PMID 35831314]; TOPBP1 (BIND) [PMID 12808131]; TP53 (BIND) [PMID 12808131]; TPD52L2 (BIND) [PMID 12808131]; TPP2 (BIND) [PMID 12808131]; TPR (BIND) [PMID 12808131]; TPT1 (BIND) [PMID 12808131]; TRAP1 (BIND) [PMID 12808131]; TRAPPC2 (BIND) [PMID 12808131]; TRAPPC2B (BIND) [PMID 12808131]; TRAPPC3 (BIND) [PMID 12808131]; TRIB1 (BIND) [PMID 12808131]; TRIM24 (BIND) [PMID 12808131]; TRIM25 (BIND/BioGRID) [PMID 12808131, 29117863]; TRIM33 (BIND) [PMID 12808131]; TRIM44 (BIND) [PMID 12808131]; TRIP13 (BIND) [PMID 12808131]; TRMT13 (BIND) [PMID 12808131]; TRMT6 (BIND) [PMID 12808131].
MAX interacts with TROAP (BIND) [PMID 12808131]; TRRAP (DIP/BioGRID/HPRD) [PMID 9708738, 10611234, 12660246, 20946988, 29028833, 33961781 and 1 more]; TSC2 (BIND) [PMID 12808131]; TSEN34 (BIND) [PMID 12808131]; TSPAN1 (HPRD) [PMID 8521822]; TSPY2 (BIND) [PMID 12808131]; TTC33 (BIND) [PMID 12808131]; TTC4 (BIND) [PMID 12808131]; TUBA1A (IntAct/BioGRID) [PMID 20195357]; TUBA1B (BIND) [PMID 12808131]; TUBB4A (IntAct) [PMID 20195357]; TUBG1 (BIND) [PMID 12808131]; TUFT1 (IntAct/BioGRID) [PMID 27173435]; TULP3 (BIND/BioGRID) [PMID 12808131, 33187986]; TUSC2 (BIND) [PMID 12808131]; TWIST1 (IntAct/BioGRID) [PMID 25609649]; TXLNB (BioGRID) [PMID 33961781]; TXLNG (IntAct/BioGRID) [PMID 20936779]; TYK2 (BIND) [PMID 12808131]; U2AF1 (BIND) [PMID 12808131]; UBAC1 (BIND) [PMID 12808131]; UBE2D3 (BIND) [PMID 12808131]; UBE2G2 (BIND) [PMID 12808131]; UBE2K (BIND) [PMID 12808131]; UBL3 (BIND) [PMID 12808131].
MAX interacts with UBL5 (BIND) [PMID 12808131]; UBN1 (BioGRID) [PMID 23602572]; UBQLN1 (BIND) [PMID 12808131]; UBXN1 (BIND) [PMID 12808131]; UBXN8 (BIND) [PMID 12808131]; UCHL1 (BIND) [PMID 12808131]; UGDH (BIND) [PMID 12808131]; ULBP1 (BIND) [PMID 12808131]; UNC45A (IntAct/BioGRID) [PMID 25416956, 31515488]; UQCR10 (BIND) [PMID 12808131]; UQCRC2 (BIND) [PMID 12808131]; USF1 (BioGRID) [PMID 21653943]; USO1 (BIND) [PMID 12808131]; USP1 (BIND/BioGRID) [PMID 12808131, 36352191]; USP37 (BioGRID) [PMID 25284584]; USP4 (BIND) [PMID 12808131]; USPL1 (BIND) [PMID 12808131]; UTP14A (BIND) [PMID 12808131]; UXT (BIND) [PMID 12808131]; VAMP1 (BIND) [PMID 12808131]; VAPA (BIND) [PMID 12808131]; VASP (BIND) [PMID 12808131]; VCP (BIND) [PMID 12808131]; VDAC2 (BIND) [PMID 12808131]; VDAC3 (BIND) [PMID 12808131].
MAX interacts with VGF (BIND) [PMID 12808131]; VPS26A (BIND) [PMID 12808131]; VPS29 (BIND) [PMID 12808131]; VPS50 (IntAct/BioGRID) [PMID 27173435]; VPS52 (BIND) [PMID 12808131]; VPS53 (IntAct/BioGRID) [PMID 27173435]; VPS72 (BioGRID) [PMID 29028833, 33961781]; VRK3 (IntAct/BioGRID) [PMID 25609649]; WBP2NL (BioGRID) [PMID 33961781]; WDR4 (BIND) [PMID 12808131]; WDR46 (BIND) [PMID 12808131]; WDR5 (IntAct/BioGRID) [PMID 20946988, 24981860, 27705803, 35831314]; WDR76 (BioGRID) [PMID 31353912]; WFS1 (IntAct) [PMID 32814053]; WIZ (IntAct/BioGRID) [PMID 25609649]; XCL1 (IntAct) [PMID 33179750]; XK (BIND) [PMID 12808131]; XPO1 (BioGRID) [PMID 26673895]; XRCC1 (IntAct/BioGRID) [PMID 25609649]; XRCC5 (BioGRID) [PMID 35831314]; XRCC6 (BIND/BioGRID) [PMID 12808131, 35831314]; YAF2 (IntAct/BioGRID) [PMID 27705803, 29028833, 33961781]; YBX3 (BIND) [PMID 12808131]; YEATS4 (IntAct/BioGRID) [PMID 25609649, 27173435, 29028833]; YIF1A (BIND) [PMID 12808131].
MAX interacts with YWHAH (BIND) [PMID 12808131]; YY1 (BIND/BioGRID) [PMID 12808131, 16878156]; ZBTB17 (BioGRID) [PMID 11283613]; ZBTB2 (DIP) [PMID 27281218]; ZBTB48 (BIND) [PMID 12808131]; ZDHHC3 (BIND) [PMID 12808131]; ZFAND5 (BIND) [PMID 12808131]; ZFPL1 (BIND) [PMID 12808131]; ZKSCAN5 (BIND) [PMID 12808131]; ZKSCAN8 (BIND) [PMID 12808131]; ZMPSTE24 (BIND) [PMID 12808131]; ZNF121 (IntAct) [PMID 17314511]; ZNF134 (BIND) [PMID 12808131]; ZNF136 (BIND) [PMID 12808131]; ZNF142 (BIND) [PMID 12808131]; ZNF174 (BIND) [PMID 12808131]; ZNF215 (BIND) [PMID 12808131]; ZNF225 (BIND) [PMID 12808131]; ZNF230 (BIND) [PMID 12808131]; ZNF274 (BIND) [PMID 12808131]; ZNF35 (BIND) [PMID 12808131]; ZNF410 (BIND) [PMID 12808131]; ZNF544 (BIND) [PMID 12808131]; ZNF593 (BIND) [PMID 12808131]; ZNF7 (BIND) [PMID 12808131].
MAX interacts with ZNF85 (BIND) [PMID 12808131]; ZNHIT3 (BioGRID) [PMID 33298911]; ZNRD2 (BIND) [PMID 12808131]; ZPR1 (BIND) [PMID 12808131]; ZRANB1 (BioGRID) [PMID 33853758, 35944360].
MAX is in a complex with E2F6 (CORUM) [PMID 12004135]; EHMT1 (CORUM) [PMID 12004135]; EHMT2 (CORUM) [PMID 12004135]; GJB3 (CORUM) [PMID 12004135]; KAT2A (CORUM) [PMID 10611234]; L3MBTL2 (CORUM) [PMID 12004135]; MGA (IntAct/CORUM) [PMID 10601024, 12004135, 14681455, 24384812]; MXD1 (IntAct/CORUM) [PMID 8224841, 12553908, 14681455, 30054853]; MXD3 (IntAct) [PMID 14681455, 24384812, 35203395]; MXD4 (IntAct) [PMID 14681455, 24384812, 35203395]; MXI1 (IntAct) [PMID 14681455, 24384812, 35203395]; MYC (IntAct/CORUM) [PMID 8224841, 8425218, 10611234, 12553908, 12584560, 14681455 and 2 more]; MYCL (IntAct) [PMID 14681455, 24384812]; MYCN (IntAct) [PMID 10597290, 14681455, 24384812]; PCGF6 (CORUM) [PMID 12004135]; RING1 (CORUM) [PMID 12004135]; RNF2 (CORUM) [PMID 12004135]; TFDP1 (CORUM) [PMID 12004135]; TRRAP (CORUM) [PMID 10611234]; YAF2 (CORUM) [PMID 12004135].